# regulation of transport (GO:0051049)

Organism: Drosophila melanogaster
Source: FlyEnrichr library GO Biological Process GeneRIF Predicted zscore
Set type: genes predicted for the term from their co-expression with genes already linked to it

Genes (69):
Fur1 AMPKalpha Or83c Pi4KIIIalpha hppy Nup214 Fife ssx AP-2alpha Or49a Nmdar1 CanA1 mon2 dsx ftz-f1 oxt Gr22e pyd pasha slo nompC Syx1A EndoA syd oc
Asx Mmp2 Letm1 Tao sdk Atx2 GluClalpha Dab tay unc80 dnr1 trbl sli Vps13 DMAP1 flfl Srrm1 Ir84a Nopp140 NaCP60E botv na psq NSD boss
LIMK1 Vav Calx bs Spt5 fzy RyR Axn su(Hw) DCTN1-p150 okr sky sca Khc-73 Ca-alpha1D bab2 cac trio RhoGAP100F
